NONHSAG030540
Homo sapiens, miEAA, NPInter precursor

microRNAs (3):
hsa-mir-148a, hsa-mir-196a-2, hsa-mir-98
